Organism: Mus musculus
Source: TransmiR v3, ChIP-seq

Level 1: binding at a predicted promoter (4):
- mmu-mir-101c
- mmu-mir-12197
- mmu-mir-1945
- mmu-mir-6236

Level 2: binding at a promoter supported by high-throughput data (5):
mmu-mir-30c-1 mmu-mir-30e mmu-mir-6418 mmu-mir-6958 mmu-mir-7026

Transcription factor: Ogdh (oxoglutarate (alpha-ketoglutarate) dehydrogenase (lipoamide))
